Organism: Homo sapiens
Source: UniBind robust binding sites
Method: ChIP-seq peaks with a well-placed motif match, within 1000 bases of a transcription start site; from most of the collection's experiments

Genes with a site, most supported first (2441):
ZBTB17 ARID1A GPATCH3 SFPQ NCDN KIAA0319L TMEM69 MTF2 STRIP1 LOC105378895 VANGL2 POU2F1 NTMT2 RPL23AP18 COX20 BX323046.2 EPC1 EPC1-AS1 ENSG00000233825 CCAR1 GHITM FRA10AC1 FAM204A LINC00867 IKZF5
ACADSB PPFIBP2 ENSG00000254789 CAPRIN1 COMMD9 LOC105369376 RSF1 AAMDC ARID2 ENSG00000289229 RACGAP1 PPP1R12A CRADD PLXNC1-AS1 SUCLA2 CLN3 ENSG00000261832 ZNF688 AC002310.2 UBE2G1 MED24 TMEM101 ENSG00000262001 ENSG00000267530 LOC101928450
NOP53 CARD8 CARD8-AS1 SPHK2 AC022154.1 FUZ AKT1S1 ZNF175 ENSG00000289967 ZNF649 ZNF614 TRIB2 KDM3A BCL2L11 LINC01101 AC104088.3 AC079354.3 MRPL44 PTMA SHLD1 LINC00261 TM9SF4 AP001407.1 HMGN1 UFD1
CDC45 Z82244.1 MKRN2 RAF1 RPL29 DCP1A ALCAM ENSG00000278072 MRPL3 LOC105374114 NDUFB5 MRPL47 ENSG00000288698 ENOPH1 HNRNPDL SLC39A8 GSTCD INTS12 MIR302C MIR302D MIR302A MIR302CHG MIR302B GATB AC019193.3
ENSG00000286970 KCNN2 MACROH2A1 AC026691.1 ZNF300 TTC1 Y_RNA MAML1 SYNCRIP ENSG00000271793 ENSG00000169075 ELAPOR2 ADAM28 THAP1 ENSG00000286837 LOC124901966 TYW2 ZFP37 GTF3C5 LOC105376306 MTND2P28 MTND1P23 THAP3 ENSG00000232663 C1orf167
MIR1290 ZBTB40 PNRC2 RCAN3 AL020996.3 STMN1 MIR3917 LIN28A GMEB1 RBBP4 TSLIG1 STK40 NFYC HYI HYI-AS1 MMACHC CCDC163 ENSG00000290466 COA7 LOC124900439 AL592431.1 RPL19P3 ENSG00000228056 WLS AC105271.1
SLC25A24 AL359258.2 ENSG00000280186 CHIAP2 OLFML3 RNVU1-19 AC253572.2 UBE2D3P3 SNX27 CELF3 SPRR2D ILF2 RPS27 FLAD1 SLC25A44 GPATCH4 DEDD USP21 AL590714.1 HSPA6 CACYBP LOC105371622 RASAL2 RGS2-AS1 RBBP5
AL606753.2 ENSG00000225712 H3-3A ENSG00000272562 LINC02815 TRIM67-AS1 LINC02961 HNRNPU BX323046.1 SMYD3 AKR1C8 DCLRE1C MEIG1 ARL5B BAMBI CREM AL392046.1 CEP164P1 KAT6B SH2D4B WAPL WAPL-DT KIF20B AL157400.3 SCD
ENSG00000231188 PPRC1 CUEDC2 SHOC2 BBIP1 TIAL1 MCMBP LINC02641 VENTX CNGA4 RNA5SP330 ZNF143 ZNF143-AS1 ZBED5 ZBED5-AS1 MICAL2 AC013762.1 TSG101 ENSG00000289499 ENSG00000254465 ELP4 IMMP1L LOC101929918 AC068205.2 RPL7AP79
MDK ZNF408 ARHGAP1 CSTPP1 CPSF7 SDHAF2 ENSG00000256591 AP003064.2 MALAT1 CFL1 BANF1 EIF1AD KMT5B FGF19 LINC02756 ENSG00000245552 ENSG00000255039 MSANTD4 AP001781.1 LNC-RHL1 APOA1 RN7SL828P VPS11 LOC124902769 RPUSD4
SIRAL1 ENSG00000257271 AC005343.1 VWF ACSM4 NECAP1 ENSG00000279865 GPR19 DDX47 LINC02955 AC019209.1 FAR2-AS1 RNU6-1069P ANO6 ENSG00000273015 SENP1 PFKM ENSG00000258017 TUBA1C FAM186A RPL32P26 ENSG00000257847 PAFAH1B2P2 AC016152.1 ENSG00000283052
HCFC2 GLT8D2 PWP1 RNA5SP373 DDX54 RITA1 PSMD9 ENSG00000256950 AC069503.4 LOC105370047 LINC02418 AC055717.2 ZNF268 SACS LOC105370122 HMGB1 AL353648.1 N4BP2L2 CAB39L SETDB2 CCT5P2 MOB1AP1 RN7SL164P ENSG00000285448 DAOA
ENSG00000272274 SALL2 TRAJ57 TRAJ56 ENSG00000257179 G2E3 PPP2R3C PRORP ENSG00000258790 NKX2-1 ENSG00000253563 AL121790.2 OTX2 PLEKHG3 AL157997.1 ZFYVE26 ENSG00000274666 ACTN1 RPL24P3 SRSF5 COX16 FLVCR2 GALC DGLUCY AL118558.3
ENSG00000289482 LINC02280 GABRB3 KNL1 AC051619.7 SHF AC051619.8 ATP8B4 AC090517.2 AC009654.1 RNU5B-1 ENSG00000259347 ZSCAN2 MRPS11 MRPL46 CHD2 MIR3175 ENSG00000289464 LINC00924 AC012409.1 AC015722.1 METTL26 CARHSP1 CPPED1 GP2
VWA3A LOC105371129 ENSG00000279554 LOC105371143 CD2BP2 ENSG00000260219 ZNF747 ZNF747-DT ENSG00000261459 ZNF764 CTF1 AC135048.2 FBXL19 FBXL19-AS1 ZNF668 ZNF646 CHD9NB PSME3IP1 KATNB1 ENSG00000261227 YWHAE OVCA2 AC090617.10 MPDU1 MPDU1-AS1
ZNF624 AC098850.2 TEFM AP2B1 LYZL6 MED1 MIR2117HG MIR2117 DHX8 TMUB2 ASB16-AS1 TAC4 MARCHF10-AS1 DDX5 AC103809.1 LINC01979 LOC124904076 ENSG00000279692 LINC01925 LINC01895 ARHGAP28 ENSG00000266441 AP002439.1 RNU6-1242P ME2
AC007673.1 TCF4 LOC105372126 WDR7 TXNL1 NARS1 ENSG00000239659 ENSG00000267628 ENSG00000267409 PLPP2 TPGS1 ENSG00000266933 MIDN ENSG00000288704 ZNF562 ZNF763 DHPS ENSG00000285589 TRIR C19orf44 CALR3 USE1 GTPBP3 LPAR2 ZNF253
ZNF493 ZNF675 AC002128.2 KMT2B GEMIN7 MIR3190 MIR3191 CYTH2 LOC105372430 PPP1R15A RPS11 MED25 TBC1D17 CD33 ZNF577 ZNF649-AS1 ZNF613 ZNF350 AC022150.2 KMT5C AC020922.4 U2AF2 ZNF304 AC005261.2 ZNF749
ZNF587B LOC124905951 YWHAQ MIR3681HG NBAS GACAT3 CENPO PTRHD1 PREB RASGRP3 PREPL CAMKMT EPCAM ENSG00000234690 SMANTIS SNRNP27 TIA1 MCEE MPHOSPH10 CCT7 STAMBP ENSG00000228209 ENSG00000256637 ENSG00000230690 ZC3H6
LINC01191 WDR33 ENSG00000284659 AC009951.5 AC012066.2 GPD2 ACVR1 DPP4 SPC25 SLC25A12 RNU7-104P ENSG00000234663 ENSG00000280083 STRADB TRAK2 CMKLR2 USP37 CNOT9 SCARNA6 ACKR3 HDLBP SEPTIN2 C20orf96 RNU6-1019P SPEF1
MKKS SLX4IP KAT14 AL390037.1 AAR2 PPP1R16B SERINC3 TP53TG5 RPL35AP ADNP ADNP-AS1 APCDD1L-DT KRTAP13-3 MORC3 AP000692.2 MTCYBP21 KRTAP12-5P ADA2 TXNRD2 TRMT2A RANBP1 GUSBP11 ENSG00000290440 PES1 TCN2
Z82196.1 MTCO2P20 MTCO1P20 FOXRED2 C1QTNF6 DDX17 CBY1 FAM227A EP300 MIR1281 AC066585.1 CCDC174 HACL1 BTD RAB5A EFHB ZNF35 CRIPTO UQCRC1 IP6K2 HESX1 UBA3 ABCF2P1 BBX SLC12A8
RAB7A ENSG00000251614 PCCB SLC25A36 RNU7-47P PLSCR4P1 COMMD2 AC117386.2 SLC33A1 ENSG00000284952 LOC105374174 LINC00501 MFN1 B3GNT5 ST6GAL1 LSG1 TBC1D14 CC2D2A SLC34A2 AC019133.1 MIR548AG1 RPS23P3 YTHDC1 ENSG00000251529 UTP3
PARM1-AS1 NUP54 ENSG00000286074 ENSG00000250103 PITX2 ENSG00000249519 ANK2 ENSG00000251526 ANKRD50 LOC105377411 TRIM2 C4orf46 LOC124900922 ENSG00000251504 AC084871.1 AC022447.6 AC008957.2 SELENOP S100Z RASA1 AC008871.1 WDR36 AC008572.1 HSD17B4 LINC02240
LOC105379158 ALDH7A1 CAMLG LOC107986453 ENSG00000288892 NR3C1 LARP1 GABRP UBTD2 ENSG00000289842 FARS2-AS1 LOC105374971 LINC00240 ZSCAN9 ZSCAN12 ZSCAN23 ENSG00000290047 DDX39B DDX39B-AS1 SNORD84 DDAH2 TBC1D22B TMEM217 TMEM217B ZFAND3
ZFAND3-DT ENSG00000220614 SCIRT CLIC5 PNISR ENSG00000228506 AL590608.1 PRDM1 CCDC162P RPF2 RNU6-960P MARCKS ENSG00000234117 GJA1 AL512283.1 TRDN YAP1P3 ENSG00000223586 MAP7 LOC102723690 PLEKHG1 AL450344.3 WTAP MAS1 AL606970.1
AL049612.1 THSD7A RPS17P13 BUD23 DNAJC30 GTF2I RHBDD2 PTPN12 ZSCAN25 CYP3A43 ZKSCAN1 ZNF3 CTB-30L5.1 CCDC71L ENSG00000243193 ENSG00000226965 IFRD1 ENSG00000235945 CFTR PTPRZ1 NDUFA5 RBM28 RNU7-27P GARIN1B LUC7L2
PDIA4 ZNF775 ABCF2 ABCF2-H2BK1 GALNTL5 AC074257.1 ENSG00000228806 ENSG00000274637 ANGPT2 LOC105379242 RNA5SP257 CCDC25 RNU6-1276P INTS9 HMBOX1 BUD31P1 LOC124902062 LINC01605 AC104393.1 ENSG00000271938 ENSG00000289603 POLB AC022034.3 YTHDF3 ENSG00000270673
SLCO5A1 SLCO5A1-AS1 STAU2 CALB1 RUNX1T1 ESRP1 YWHAZ NACA4P AC025508.1 DEPTOR ENSG00000245330 ENSG00000253438 POU5F1B PVT1 MIR1207 CER1 TTC39B SNAPC3 RN7SKP114 TUT7 ENSG00000225385 TNC GSN RC3H2 LRSAM1
RPL12 TOR1B TOR1A EXOSC2 RNU6ATAC LOC105373133 LOC124905268 ZFX ZFX-AS1 ENSG00000273704 DDX3X ZNF630 AC244636.3 ENSG00000232951 ENSG00000237528 ENSG00000227329 WNK3 GNL3L RLIM DACH2 EOLA1 ENSG00000241489 EOLA1-DT ISG15 HES4
SDF4 B3GALT6 UBE2J2 MRPL20 TPRG1L AL513320.1 DNAJC11 UBE4B EXOSC10 ENSG00000230337 UBIAD1 PRDM2 SZRD1 BX284668.6 ENSG00000290122 SDHB ARHGEF10L ENSG00000284710 EIF4G3 AL031005.2 KDM1A TEX46 LUZP1 ENSG00000289014 ASAP3
SRRM1 AL512408.1 NR0B2 FAM76A AL020997.5 ENSG00000230833 ENSG00000231344 RPA2 XKR8 AL512288.1 MED18 SNHG12 SNORA16A TAF12 AL360012.1 RNU11 PUM1 KHDRBS1 KPNA6 AC117945.1 LOC124904023 MEAF6 MTF1 ENSG00000230955 MYCL
ENSG00000272145 CDC20 CDC20-DT DMAP1 RNU5F-1 DYNLT4 ENSG00000290041 TESK2 ENSG00000288208 AKR1A1 NASP ENSG00000289407 GPBP1L1 LRRC41 UQCRH ENSG00000291138 AL691459.1 ELAVL4-AS1 AL591167.1 FAM151A ITGB3BP EFCAB7 PDE4B SERBP1 SRSF11
AL353771.1 CTH LHX8 AC099786.1 MIGA1 RNA5SP21 FUBP1 ENSG00000249237 KYAT3 RBMXL1 GBP4 AC099063.4 ENSG00000287406 CNN3 TRMT13 SASS6 ATXN7L2 AHCYL1 LAMTOR5 LAMTOR5-AS1 CYMP HIPK1 HIPK1-AS1 TRIM33 NHLH2
ENSG00000228453 RNU1-75P RNVU1-23 RNVU1-2A HJV RNVU1-6 ENSG00000233396 AC239799.2 BCL9 RNVU1-21 MIR5087 ANP32E RNU2-17P ENSG00000289041 ARNT SEMA6C ENSG00000289288 MRPL9 OAZ3 FLG-AS1 CHTOP ENSG00000271853 AL162258.2 JTB JTB-DT
TPM3 LOC124904806 ADAR ENSG00000289103 ASH1L MSTO1 ASH1L-AS1 DAP3 YY1AP1 LAMTOR2 UBQLN4 SEMA4A IGSF9 USF1 ENSG00000289121 TOMM40L CFAP126 ENSG00000288670 AL592295.4 AL592295.5 RGS5 ENSG00000272205 SCYL3 PRRC2C LOC646870
SLC9C2 LINC02803 CEP350 AL353708.1 ENSG00000228918 ENSG00000271269 COLGALT2 RNA5SP73 RO60 ATP6V1G3 IPO9 IPO9-AS1 TIMM17A RNPEP LGR6 PPP1R12B ENSG00000228288 AC098934.4 ZC3H11A ZBED6 PIK3C2B YOD1 AL606537.1 RRP15 LINC02869
C1orf115 SRP9 ZNF678 DISC1 MAP10 AL122008.1 FMN2 DESI2 DRC8 ENSG00000272195 PGBD2 AKR1C3 LOC124900291 LOC107984202 USP6NL USP6NL-AS1 MCM10 FRMD4A VIM NEBL AL358780.1 MSRB2 ENSG00000286924 RNU6-490P AL158834.2
PARD3 ZNF25 ZNF25-DT BMS1 NCOA4 GPRIN2 ANK3 ENSG00000254271 ENSG00000233643 HNRNPH3 PBLD MTCO1P23 MACROH2A2 RNU6-883P ENSG00000237139 USP54 AC073389.1 SYNPO2L BMS1P4-AGAP5 GLUD1P3 BMS1P4 ENSG00000290737 ADK AL583852.1 PLAC9
STAMBPL1 ANKRD1 ENSG00000234026 CCNJ FRAT1 MORN4 OLMALINC ENSG00000289301 LINC03191 SLC68A1 ENSG00000166272 CNNM2 LOC107984265 NT5C2 TAF5 SMC3 CCDC186 MIR2110 ENSG00000213574 EEF1AKMT2 ENSG00000258539 EDRF1-DT EDRF1 AL158835.2 LRRC27
STK32C DEAF1 TMEM80 ZNF195 PGAP2 OR51A7 AC113331.1 OR51M1 OR56A5 ZNF215 AC087280.2 ZNF214 NLRP14 RPL7AP55 IRAG1 EIF4G2 LOC101928053 USP47 FAR1 SOX6 PAMR1 LDLRAD3 LOC100419712 TTC17 AC087276.2
NR1H3 ACP2 PSMC3 NUP160 OR5M6P MIR130AHG OR10V1 MS4A3 FADS2 FADS1 BSCL2 WDR74 SLC3A2 SNHG1 SNORD28 SNORD25 SNORD27 SNORD26 ESRRA ATG2A AP000769.2 DRAP1 C11orf68 AP001107.3 ENSG00000289560
B4GAT1 B4GAT1-DT BRD9P1 MRPL11 BBS1 RBM4 CLCF1 ENSG00000256514 AP003419.3 RPS6KB2 AIP LAMTOR1 PDE2A ARAP1 STARD10 P2RY6 ALG8 KCTD21-AS1 AP002802.1 RAB30 RAB30-DT DLG2 TAF1D BKGD ENSG00000284057
CEP126 MTND2P26 MTCO1P15 ENSG00000254987 SLC35F2 LOC124902752 HOATZ PIH1D2 NKAPD1 RNF214 CEP164 AP000892.1 DDX6 RPS25 TRAPPC4 ENSG00000283704 DPAGT1 ENSG00000289124 ENSG00000289553 MIR100HG UBASH3B AP001893.3 LOC101929473 SNX19 ENSG00000224700
B3GAT1 B3GAT1-DT KDM5A CCDC77 ITFG2 ITFG2-AS1 ENSG00000258325 SCNN1A ING4 AC125494.1 EMG1 PHB2 ENSG00000290146 ENSG00000284522 GDF3 ENSG00000255958 ENSG00000256155 TAS2R7 SMIM10L1 AC134349.1 ETV6 MGST1 C2CD5 ENSG00000250166 AC087239.1
ENSG00000289928 SSPN-AS1 ERGIC2 IPO8 AC012673.1 LINC00941 SINHCAF FGD4 YARS2 AC087588.3 ALG10 ALG10B SCAF11 ENSG00000289046 HDAC7 KANSL2 CCNT1 CSRNP2 GALNT6 ENSG00000241146 KRT8 SLC61A1 ATP5MC2 CBX5 HNRNPA1
ENSG00000289154 NACA HSD17B6 PRIM1 MYO1A MIRLET7I LINC01465 MIRLET7IHG AC048341.2 AC025262.4 RAB11AP2 LINC02408 AC022511.1 CCT2 MIR3913-1 MIR3913-2 ZFC3H1 THAP2 GLIPR1L2 AC090679.2 DUSP6 AC010201.3 ENSG00000279939 AC084365.1 LINC02404
BTG1 ENSG00000245904 NUDT4 ENSG00000257252 LNCHR1 TMCC3 ENSG00000289510 LINC02453 UTP20 IGF1 RIC8B ENSG00000257545 ENSG00000257426 SART3 GIT2 VPS29 RAD9B ENSG00000278993 VHRT AC004217.1 HECTD4 PLBD2 ENSG00000257359 RBM19 MIR4472-2
AC125603.3 AC131159.1 COQ5 C12orf43 RSRC2 KNTC1 CCDC92 AC068790.6 AACS LINC02372 LOC105370061 GLT1D1 ENSG00000279650 SFSWAP CHFR ENSG00000236617 ZNF84 ZNF84-DT LOC124903134 MTCO3P2 C1QTNF9 CDK8 MTIF3 RNU6-53P AL354674.1
ENSG00000215049 RN7SKP1 TRPC4 ENSG00000287477 RNU6-56P ELF1 KBTBD6 KBTBD6-DT RNU6-74P NUFIP1 GPALPP1 LINC01198 ENSG00000205105 LPAR6 WDFY2 LINC00458 MIR548X2 LINC00348 RBM26 RBM26-AS1 AL445207.1 FARP1 ENSG00000227590 ENSG00000236053 TUBGCP3
PARP2 AL355075.4 RPPH1 CHD8 MRPL52 RBM23 ENSG00000237054 ENSG00000280129 ACIN1 C14orf119 HOMEZ NGDN ZFHX2 AL135999.3 ENSG00000257503 ENSG00000258107 AL133372.3 SCFD1 RPL27P1 AL121852.1 CFL2 SFTA3 SLC25A21 SLC25A21-AS1 ENSG00000289903
GEMIN2 ENSG00000241984 ENSG00000258636 ENSG00000289436 DOCK11P1 FKBP3 FANCM RPS29 RN7SL1 VCPKMT ENSG00000258535 RTRAF GNPNAT1 GNPNAT1-DT FBXO34 FBXO34-AS1 ATG14 SLC39A9 ERH RBM25 AC005225.2 DNAL1 ALDH6A1 LIN52 YLPM1
TMED10 AL691403.2 ZDHHC22 AHSA1 VIPAS39 AL136501.1 HISLA FOXN3-AS2 ENSG00000275198 LINC00642 LINC02317 TTC7B-AS1 LINC02321 RPS6KA5 BTBD7 UNC79 GSC ENSG00000285205 LOC124903372 ENSG00000259084 ENSG00000275033 CCNK SETD3 YY1 MEG3
SNORD114-23 SNORD114-22 PPP2R5C ENSG00000259088 NIPA1 ENSG00000224078 ZNF770 ENSG00000175779 SRP14 SRP14-DT NDUFAF1 CCNDBP1 AC068724.1 LOC124903478 HYPK SPG11 SORD AFG2B SLC12A1 MYEF2 CTXN2 SHC4 EID1 AC073964.1 MAPK6
LEO1 ARPP19 CCPG1 PIERCE2 POLR2M AC084781.1 AC092757.3 DDX18P2 ICE2 RORA-AS1 AC100839.2 RNU5A-1 MAP2K5 PAQR5 HCN4 CD276 MPI SCAPER LOC101929457 MORF4L1 MESD POLG POLG-DT ENSG00000259441 FURIN
ENSG00000289200 ENSG00000258754 AC103996.2 TBL3 ENSG00000277602 NHERF2 ENSG00000215154 LOC652276 SRRM2 SRRM2-AS1 TNFRSF12A CLDN6 DNASE1 MGRN1 AC087190.1 CEP20 GPRC5B ENSG00000258186 ENSG00000291073 METTL9 POLR3E XPO6 ATXN2L AC145285.3 SH2B1
TUFM RABEP2 PAGR1 HIRIP3 INO80E ZNF48 DCTPP1 ZNF785 AC093249.2 ZNF689 ENSG00000289491 SRCAP SRCAP-AS1 MIR4519 MIR762HG AC025810.1 LINC02128 ENSG00000261047 LOC105371256 LINC02140 LOC105371272 AC007491.1 ENSG00000279019 AC009055.2 TSNAXIP1
RANBP10 PSKH1 HAS3 ST3GAL2 ENSG00000261348 AP1G1 ATXN1L ENSG00000263311 DHX38 TXNL4B ZNRF1 BCO1 AC009148.1 ENSG00000289067 ZCCHC14 ZCCHC14-DT ZC3H18 ENSG00000289151 TUBB3 AC092143.2 MIR132 EMC6 TAX1BP3 ZZEF1 CYB5D2
DHX33 ENSG00000262099 SLC2A4 SENP3 FXR2 MIR4521 PFAS ARHGEF15 LOC124903916 GAS7 ZNF18 ENSG00000289910 RNU11-2P CENPV UBB PEMT AC020558.1 RAI1 LLGL1 LOC105371574 ALDH3A2 RPS7P1 PIPOX GOSR1 RFFL
AC022706.1 CCL3-AS1 AATF SYNRG AC243585.2 HNF1B MRPL45 LASP1 CDK12 ENSG00000265799 VPS25 RPL27 RPL21P4 LSM12 FAM171A2 GPATCH8 NMT1 DCAKD HEXIM1 AC142472.1 HEXIM2 ENSG00000224505 WNT3 AC002558.2 LRRC46
MRPL10 ENSG00000251461 FAM117A KAT7 PDK2 NME1-NME2 NME1 ENSG00000264914 SRSF1 ENSG00000266086 ENSG00000279069 MTMR4 ENSG00000289147 SMG8 MIR4729 PPM1D MED13 ENSG00000289293 METTL2A PSMC5 FTSJ3 LRRC37A3 LINC01028 COG1 AC064805.1
SUMO2 H3-3B UBALD2 SPHK1 AC015802.1 LOC122455342 MFSD11 SRSF2 MIR636 PGS1 CBX2 TBC1D16 PCYT2 NARF NARF-AS2 CLUL1 MYL12A AP005329.3 ENSG00000266149 AP006219.3 C18orf15 ENSG00000279275 ENSG00000266184 CDH2 DSG2
AC021549.1 RMP24 ENSG00000278986 MEX3C SS18L2P2 ENSG00000267146 NEDD4L ALPK2 AC104365.2 LINC00305 ENSG00000289131 PTGR3 AC021594.1 PTBP1 WDR18 CIRBP CIRBP-AS1 REEP6 PCSK4 DOHH PIAS4 SH3GL1 UBXN6 AC011498.1 FEM1A
AC005523.1 KDM4B TRIP10 ZNF358 RAB11B RAB11B-AS1 HNRNPM ENSG00000279827 ZNF414 ZNF121 ZNF561 ZNF561-AS1 ENSG00000167807 FDX2 ILF3 ILF3-DT ECSIT ZNF791 ZNF490 HOOK2 FARSA TRMT1 STX10 IER2 YJU2B
PODNL1 DCAF15 WIZ MIR1470 DDA1 RPL18A CCDC124 PDE4C UBA52 ZNF626 ENSG00000269110 ZNF85 ZNF430 LOC105372321 ZNF100 ZNF91 ZNF681 ZNF507 LIN37 AC092295.1 ZNF260 ZNF875 CATSPERG PSMD8 ECH1
PLEKHG2 SUPT5H HNRNPUL1 CCDC97 LOC105372401 B9D2 TMEM91 RABAC1 PINLYP ZNF222 ENSG00000267022 ENSG00000267144 ZNF180 TOMM40 ENSG00000267282 IGFL4 SLC1A5 AC008622.2 BBC3 KPTN ENSG00000268061 ENSG00000278999 DBP SEC1P IL4I1
ATF5 NUP62 GARIN5A EMC10 C19orf48P SIGLECL1 ZNF615 ZNF432 AC011468.5 ZNF611 ZNF28 VN1R6P HMGN1P32 PPP6R1 HSPBP1 ZNF524 FIZ1 ZNF264 TPRG1LP1 ZNF586 ZNF814 ZNF606 ZNF606-AS1 ZNF274 ZNF8-ERVK3-1
ZNF8-DT ZNF8 UBE2M ENSG00000267858 ALKAL2 ENSG00000228643 LOC105373346 LINC01871 ENSG00000290092 AC007463.1 GREB1 AC130710.1 AC106053.1 ENSG00000235911 MATN3 PUM2 SF3B6 FAM228B TP53I3 HADHA HADHB GTF3C2 GTF3C2-AS2 ZNF513 LOC105374378
WDR43 TTC27 PPM1B ENSG00000273106 ENSG00000285542 PPP1R21 ENSG00000272663 PSME4 ACYP2 RTN4 RPS27A CLHC1 PAPOLG XPO1 LOC107985767 ENSG00000289855 TMEM17 PELI1 AFTPH ENSG00000260101 GMCL1 C2orf42 ZNF638 EXOC6B TPRKB
AUP1 HTRA2 AC104135.1 ENSG00000186854 AC022210.2 SFTPB IMMT AC009309.1 RNU2-63P LOC105374852 ENSG00000224291 LMAN2L ENSG00000270252 AFF3 AC009505.1 LIMS1 GCC2-AS1 ACTR3 ACTR3-AS1 AC110769.2 AC018866.1 ENSG00000270798 BIN1 IWS1 SFT2D3
VMA22 IMP4 GPR39 MTCO3P5 LOC124906080 EPC2 STAM2 AC079790.2 MARCHF7 AC009961.1 AC011303.1 TTC21B FASTKD1 SP5 LINC01124 ENSG00000279160 CCDC141 CWC22 ENSG00000289205 MYO1B MYO1B-AS1 HECW2-AS1 SF3B1 CLK1 NIF3L1
PPIL3 NDUFB3 HYCC2 ABI2 ENSG00000237525 AC012513.1 RPL37A RPL37A-DT VIL1 LOC124900533 MFF MFF-DT CCL20 FBXO36 GPR55 ENSG00000289018 RNU6-107P RPL17P11 HDAC4 HDAC4-AS1 AC104841.1 ATG4B THAP4 DTYMK ING5
ZNF343 ITPA ENSG00000289494 AL121781.1 MIR6870 BTBD3 SEL1L2 PCSK2 AL359511.3 BFSP1 SNX5 MGME1 RBBP9 SCP2D1 XRN2 AL117332.1 NKX2-2 LINC03125 E2F1 AHCY ENSG00000279253 GDF5 CEP250 MIR1289-1 CPNE1
RBM12 NDRG3 TOP1 TOMM34 PCIF1 AL162458.1 NCOA5 NCOA3 AL121888.2 PFDN4 LINC01716 PMEPA1 NKILA AL121917.2 LOC105372703 ADRM1 AJ009632.2 RN7SL163P ENSG00000287109 RCAN1 ENSG00000288711 ENSG00000237609 ENSG00000227702 NDUFV3 PKNOX1
ENSG00000289857 LINC00334 C21orf58 PCNT CECR2 BCL2L13 CLDN5 DGCR6L AC007663.3 CRKL YDJC PPM1F ENSG00000224086 ENSG00000228161 IGLV1-51 ENSG00000275772 RHBDD3 EWSR1 RPL13AP26 PLA2G3 RFPL2 ENSG00000288777 APOL3 PICK1 RPL3
SNORD43 TNRC6B RBX1 AL035658.1 L3MBTL2 PHF5A ACO2 SREBF2 SEPTIN3 SMDT1 CYB5R3 MCAT ENSG00000289160 EPIC1 ALG12 CRELD2 ENSG00000273272 ENSG00000289947 AC087430.1 IL5RA ENSG00000287720 MTMR14 TAMM41 ENSG00000224263 ENSG00000290072
XPC LSM3 TGFBR2 ENSG00000230067 ENSG00000223797 ULK4 TCAIM AC104187.1 ENSG00000186448 ENSG00000233509 KIAA1143 KIF15 LARS2 SACM1L ENSG00000230530 NBEAL2 ENSG00000236409 MRPL57P3 SNORD13P3 FBXW12 CELSR3 ENSG00000228350 RBM6 WDR82 ACTR8
SLMAP WDR53P1 MITF FOXP1 EIF4E3 AC112219.2 CGGBP1 ZNF654 RPS18P6 CRYBG3 ENSG00000282527 DCBLD2 AC091212.1 FILIP1L PCNP ENSG00000241754 ENSG00000244720 SLC9C1 ATP6V1A NAA50 AC108693.2 H2BP3 DRG1P2 ENSG00000243276 POGLUT1
ADPRH GOLGB1 ENSG00000288868 HSPBAP1 HACD2 ENSG00000239523 KALRN UMPS ENSG00000288713 OSBPL11 POU5F1P6 RPN1 TMCC1 ATP2C1 ANAPC13 CEP63 ENSG00000288700 ENSG00000214283 CEP70 HLMR1 U2SURP U2SURP-AS1 ZIC1 HLTF HLTF-AS1
LOC101928105 CCNL1 KPNA4 KRT8P12 LRRC77P HMGN2P26 AC092954.1 ENSG00000287899 PIK3CA PIK3CA-DT ALG3 EEF1AKMT4 EEF1AKMT4-ECE2 TRA2B DNAJB11 TBCCD1 ADIPOQ SST PAK2 DRC9 RPL35A ZNF141 ENSG00000251535 AC079140.6 NSG1
MRFAP1 MRFAP1L1 AFAP1 LOC389199 AC108037.1 LINC02473 ZCCHC4 TBC1D19 LOC100533708 AC104071.1 GUF1 LRRC66 SRD5A3-AS1 CEP135 EXOC1-AS1 CRACD RCHY1 THAP6 MRPL1 PCAT4 HSD17B11 SMARCAD1 SMARCAD1-DT MTTP TRMT10A
RNU6-205P SYNPO2 GTF2IP12 ENSG00000291203 TNIP3 EXOSC9 ENSG00000248958 MGARP ENSG00000261268 ELMOD2 SMARCA5 ENSG00000245112 ANAPC10 ABCE1 ENSG00000285713 ENSG00000240992 AC108156.1 FGA MTND2P33 MTCO1P9 AC096736.3 ENSG00000287226 FNIP2 ENSG00000250488 AC079768.4
LOC105377543 ENSG00000289179 AC108169.1 SORBS2 AC025773.1 ADAMTS16 ADAMTS16-DT MARCHF6 MARCHF6-DT AC106744.1 CDH9 LOC124900637 RICTOR RIMOC1 ENSG00000177738 ENSG00000251131 AC114954.1 NDUFS4 CSPG4BP MTREX DHX29 PLPP1 GPBP1 ENSG00000289152 PDE4D
SREK1IP1 CWC27 PPWD1 CENPK CDK7 RNU6-724P MAP1B ENSG00000285804 TNPO1 ENSG00000249085 BTF3 ENSG00000272525 LINC01331 CERT1 POLK LOC124901013 MTX3 THBS4-AS1 ENSG00000214857 EDIL3 EDIL3-DT LUCAT1 Metazoa_SRP AC008592.2 FAM174A
FAM174A-DT LOC105379104 PAM LOC101930276 RN7SKP122 RN7SKP57 NREP ENSG00000224032 SNORA13 LOC105379130 COMMD10 ENSG00000271918 AC113398.2 ZNF608 PPP2CA MIR3661 ENSG00000270177 ENSG00000272772 TXNDC15 AC008406.1 AC034206.1 HNRNPA0 BRD8 KIF20A CDC23
PAIP2 ENSG00000283155 PCDHB2 TAF7 ENSG00000288095 DIAPH1-AS1 ARAP3 ENSG00000285605 LARS1 TCERG1 PPP2R2B-IT1 AC011352.1 AC011352.3 FBXO38 AC116312.1 CSNK1A1 ENSG00000249738 GABRG2 LOC102546299 LOC105377730 RNA5SP200 CPEB4 ENSG00000250256 LMAN2 GRK6
FAM193B ENSG00000272459 ENSG00000290043 RUFY1 ZFP62 LINC01962 ENSG00000250222 AC008443.4 RACK1 SNORD95 ENSG00000230438 ENSG00000271361 ENSG00000288612 AL355336.1 AL139095.5 ENSG00000219375 FAM8A1 ENSG00000286885 NUP153 ENSG00000272269 TPMT KDM1B LNC-LBCS ENSG00000235743 H4C5
H3C6 H3C7 HCG11 GUSBP2 ENSG00000287966 H4C9 ENSG00000290032 AL358933.1 ZSCAN16-AS1 ENSG00000280107 SCAND3 ENSG00000225173 ABCF1 ATAT1 PPP1R18 TUBB LINC01149 PRRC2A ENSG00000289375 APOM BAG6 SNORD48 SNHG32 BTNL2 PFDN6
WDR46 MIR6834 DAXX SRSF3 CCDC167 NFYA OARD1 MRPL2 KLC4 AARS2 TNFRSF21 ELOVL5 LRRC1-DT DST ENSG00000231441 COL9A1 RIMS1 SLC17A5 COX7A2 LOC124901509 SENP6 LOC100419073 LCA5 AL391840.3 TTK
IBTK ZNF292 LOC124901355 AKIRIN2 LIN28B ENSG00000286691 GTF3C6 CALHM4 KPNA5 RNU2-8P ECHDC1 PTPRK ENSG00000289190 TBPL1 LOC128092253 LOC124901407 PERP ULBP3 MTHFD1L MAP3K4 MAP3K4-AS1 PACRG-AS1 ENSG00000235994 LINC03014 LINC03015
PDGFA-DT GET4 CYP3A54P FAM220A SMIM10L3 PHF14 ETV1 SNX13 ENSG00000279048 ENSG00000105889 TRA2A FAM221A AC006026.3 HNRNPA2B1 MTURN KBTBD2 SEPTIN7 SEPTIN7-DT AC006033.2 MPLKIP SUGCT ENSG00000290065 MRPS24 NUDCD3 PPIA
ENSG00000225507 VOPP1 ZNF138 ZNF273 ENSG00000289108 GUSB MIR4650-1 AC006043.1 ENSG00000224134 SEMA3A GRM3 DMTF1 DMTF1-AS1 ADAM22 AC002064.1 PEX1 RBM48 ZBED8L COPS6 TAF6 CNPY4 STAG3 GPC2 ACTL6B PRKRIP1
NAPEPLD ENSG00000228393 KMT2E ENSG00000239569 CDHR3 DOCK4 ZNF277 TMEM168 LINC02476 ENSG00000233272 ASB15-AS1 TNPO3 TPI1P2 ENSG00000241573 ZC3HC1 CEP41 CALD1 TRPC6P8 FMC1 FMC1-LUC7L2 AC083880.1 RNU1-58P PRSS2 TPK1 DUTP3
ENSG00000286171 AC073140.2 ZNF212 ACTR3B ENSG00000289146 ENSG00000283339 LOC124902045 RN7SL178P PDGFRL AC100861.2 RNU6-178P AC025871.3 PLPBP ENSG00000286878 SNTG1 ENSG00000289095 AC064807.2 LOC124900267 LINC01414 PREX2 JPH1 GDAP1 MRPS28 RBM12B RBM12B-DT
RBM12B-AS1 INTS8 AC083836.1 UQCRB UQCRB-AS1 AP003117.2 RPL30 ENSG00000288752 EIF3E NUDCD1 ENY2 TRPS1 LOC124902005 TAF2 AP005717.2 MTBP MRPL13 LOC392266 AC100822.1 LOC124902027 PHF20L1 ZFTRAF1 AC084125.1 C8orf33 RNU6-1327P
ENSG00000231381 CCDC171 SAXO1 RRAGA AL357614.1 ENSG00000291061 RASEF AL499602.1 KIF27 ENSG00000288903 ENSG00000288968 SPIN1 LOC124902204 LINC01508 IPPK ENSG00000224815 ENSG00000158169 AL354861.3 ERCC6L2-AS1 ERCC6L2 PTCSC2 TBC1D2 TEX10 TMEFF1 OR13C1P
SLC44A1 ENSG00000234323 AL512649.2 RGS3 CDK5RAP2 RAB14 TTLL11 ZBTB6 PSMB7 LRRC8A KYAT1 DOLPP1 AL592211.2 PTPA AL161785.2 ENSG00000289933 DNLZ PMPCA ENTR1 NRARP EXD3 NOXA1 TBL1X ENSG00000236751 JADE3
PPP1R3F ENSG00000286181 ENSG00000290184 PHF8 TSR2 APEX2 MTMR8 JPX ENSG00000274430 ENSG00000276784 ATRX NXT2 AMOT CUL4B PABIR3 ZFY

Transcription factor: SOX17 (SRY-box transcription factor 17)
